# lethal congenital contracture syndrome 8

Organism: Homo sapiens
Source: GenCC gene-disease validity submissions

Genes (1):
- ADCY6 (adenylate cyclase 6): moderate (autosomal recessive, Ambry Genetics); strong (autosomal recessive, Labcorp Genetics (formerly Invitae)) PMID:24319099 PMID:26257172; strong (autosomal recessive, PanelApp Australia) PMID:24319099 PMID:26257172

Identifier: MONDO:0014570
